synapsis (GO:0007129)
Saccharomyces cerevisiae, YeastEnrichr library GO Biological Process 2018

Set type: genes annotated to a Gene Ontology biological process

Genes (22):
SMC2, PDS5, SMC3, YCG1, SMC4, HOP1, HOP2, CDC28, REC8, MPS3, ZIP1, DMC1, ZIP2, CSM4, HED1, CST9, HFM1, YCS4, RED1, NDJ1, SPO16, AMA1
